# L-arginine transmembrane transport

Organism: Caenorhabditis elegans
Source: Gene Ontology annotations
Aspect: biological process
Evidence codes: IBA biological aspect of ancestor; IDA direct assay; IEA electronic annotation

The directed movement of L-arginine across a membrane.

Genes annotated directly (3):
- laat-1 (Lysosomal amino acid transporter 1): involved in, IDA PMID:22822152; IBA
- slc-25A29 (Mitochondrial carnitine/acylcarnitine carrier protein CACL): involved in, IEA
- F23F1.6 (Cationic amino acid transporter C-terminal domain-containing protein): involved in, IEA

Identifier: GO:1903826
Parent terms: is a L-alpha-amino acid transmembrane transport; is a basic amino acid transmembrane transport
